# Lipid and atherosclerosis (part 1 of 2)

Organism: Homo sapiens
Source: miEAA, KEGG mature

microRNAs (1990):
hsa-let-7a-2-3p, hsa-let-7a-3p, hsa-let-7a-5p, hsa-let-7b-3p, hsa-let-7b-5p, hsa-let-7c-3p, hsa-let-7c-5p, hsa-let-7d-5p, hsa-let-7e-5p, hsa-let-7f-1-3p, hsa-let-7f-2-3p, hsa-let-7f-5p, hsa-let-7g-3p, hsa-let-7g-5p, hsa-let-7i-5p, hsa-miR-1-3p, hsa-miR-100-3p, hsa-miR-100-5p, hsa-miR-101-3p, hsa-miR-101-5p, hsa-miR-103a-2-5p, hsa-miR-103a-3p, hsa-miR-103b, hsa-miR-105-5p, hsa-miR-106a-3p,
hsa-miR-106a-5p, hsa-miR-106b-3p, hsa-miR-106b-5p, hsa-miR-107, hsa-miR-10a-3p, hsa-miR-10a-5p, hsa-miR-10b-3p, hsa-miR-10b-5p, hsa-miR-1178-3p, hsa-miR-1178-5p, hsa-miR-1179, hsa-miR-1180-5p, hsa-miR-1181, hsa-miR-1182, hsa-miR-1183, hsa-miR-1184, hsa-miR-1185-1-3p, hsa-miR-1185-2-3p, hsa-miR-1185-5p, hsa-miR-1193, hsa-miR-1199-3p, hsa-miR-1200, hsa-miR-1202, hsa-miR-1207-3p, hsa-miR-1207-5p,
hsa-miR-1208, hsa-miR-122-5p, hsa-miR-1224-3p, hsa-miR-1225-3p, hsa-miR-1226-3p, hsa-miR-1226-5p, hsa-miR-1227-3p, hsa-miR-1227-5p, hsa-miR-1228-3p, hsa-miR-1229-5p, hsa-miR-122b-3p, hsa-miR-122b-5p, hsa-miR-1231, hsa-miR-1233-3p, hsa-miR-1233-5p, hsa-miR-1234-3p, hsa-miR-1236-3p, hsa-miR-1236-5p, hsa-miR-1237-5p, hsa-miR-1238-5p, hsa-miR-124-3p, hsa-miR-124-5p, hsa-miR-1243, hsa-miR-1244, hsa-miR-1245a,
hsa-miR-1245b-3p, hsa-miR-1245b-5p, hsa-miR-1246, hsa-miR-1247-3p, hsa-miR-1247-5p, hsa-miR-1249-5p, hsa-miR-1250-3p, hsa-miR-1251-3p, hsa-miR-1251-5p, hsa-miR-1252-3p, hsa-miR-1252-5p, hsa-miR-1253, hsa-miR-1255a, hsa-miR-1255b-5p, hsa-miR-1256, hsa-miR-1257, hsa-miR-125a-3p, hsa-miR-125a-5p, hsa-miR-125b-1-3p, hsa-miR-125b-2-3p, hsa-miR-125b-5p, hsa-miR-126-3p, hsa-miR-126-5p, hsa-miR-1261, hsa-miR-1262,
hsa-miR-1263, hsa-miR-1264, hsa-miR-1265, hsa-miR-1266-5p, hsa-miR-1267, hsa-miR-1268a, hsa-miR-1268b, hsa-miR-127-3p, hsa-miR-1270, hsa-miR-1271-5p, hsa-miR-1272, hsa-miR-1273h-3p, hsa-miR-1273h-5p, hsa-miR-1275, hsa-miR-1276, hsa-miR-1277-5p, hsa-miR-1278, hsa-miR-1279, hsa-miR-128-1-5p, hsa-miR-128-2-5p, hsa-miR-128-3p, hsa-miR-1281, hsa-miR-1282, hsa-miR-1283, hsa-miR-1284,
hsa-miR-1285-3p, hsa-miR-1285-5p, hsa-miR-1287-3p, hsa-miR-1287-5p, hsa-miR-1288-5p, hsa-miR-1289, hsa-miR-129-1-3p, hsa-miR-129-5p, hsa-miR-1290, hsa-miR-1291, hsa-miR-1292-3p, hsa-miR-1292-5p, hsa-miR-1293, hsa-miR-1294, hsa-miR-1295b-3p, hsa-miR-1295b-5p, hsa-miR-1296-3p, hsa-miR-1296-5p, hsa-miR-1297, hsa-miR-1298-5p, hsa-miR-1302, hsa-miR-1303, hsa-miR-1304-3p, hsa-miR-1304-5p, hsa-miR-1305,
hsa-miR-1306-3p, hsa-miR-1306-5p, hsa-miR-1307-3p, hsa-miR-130a-3p, hsa-miR-130a-5p, hsa-miR-130b-3p, hsa-miR-130b-5p, hsa-miR-132-3p, hsa-miR-132-5p, hsa-miR-1321, hsa-miR-1323, hsa-miR-1324, hsa-miR-133a-3p, hsa-miR-133a-5p, hsa-miR-133b, hsa-miR-134-5p, hsa-miR-1343-3p, hsa-miR-1343-5p, hsa-miR-135a-3p, hsa-miR-135a-5p, hsa-miR-135b-5p, hsa-miR-136-5p, hsa-miR-137-3p, hsa-miR-138-2-3p, hsa-miR-138-5p,
hsa-miR-139-5p, hsa-miR-140-3p, hsa-miR-140-5p, hsa-miR-141-3p, hsa-miR-141-5p, hsa-miR-142-3p, hsa-miR-142-5p, hsa-miR-143-3p, hsa-miR-143-5p, hsa-miR-144-3p, hsa-miR-144-5p, hsa-miR-145-3p, hsa-miR-145-5p, hsa-miR-1468-3p, hsa-miR-146a-3p, hsa-miR-146a-5p, hsa-miR-146b-3p, hsa-miR-146b-5p, hsa-miR-1470, hsa-miR-147a, hsa-miR-148a-3p, hsa-miR-148a-5p, hsa-miR-148b-3p, hsa-miR-149-3p, hsa-miR-149-5p,
hsa-miR-150-3p, hsa-miR-150-5p, hsa-miR-151a-3p, hsa-miR-151a-5p, hsa-miR-151b, hsa-miR-152-3p, hsa-miR-153-3p, hsa-miR-153-5p, hsa-miR-154-3p, hsa-miR-154-5p, hsa-miR-155-3p, hsa-miR-155-5p, hsa-miR-1587, hsa-miR-15a-3p, hsa-miR-15a-5p, hsa-miR-15b-5p, hsa-miR-16-1-3p, hsa-miR-16-2-3p, hsa-miR-16-5p, hsa-miR-17-3p, hsa-miR-17-5p, hsa-miR-181a-2-3p, hsa-miR-181a-5p, hsa-miR-181b-2-3p, hsa-miR-181b-3p,
hsa-miR-181b-5p, hsa-miR-181c-3p, hsa-miR-181c-5p, hsa-miR-181d-3p, hsa-miR-181d-5p, hsa-miR-182-5p, hsa-miR-1825, hsa-miR-1827, hsa-miR-183-3p, hsa-miR-183-5p, hsa-miR-184, hsa-miR-185-3p, hsa-miR-185-5p, hsa-miR-186-3p, hsa-miR-186-5p, hsa-miR-187-3p, hsa-miR-187-5p, hsa-miR-188-5p, hsa-miR-18a-3p, hsa-miR-18a-5p, hsa-miR-18b-3p, hsa-miR-18b-5p, hsa-miR-1908-3p, hsa-miR-1908-5p, hsa-miR-1909-3p,
hsa-miR-190a-3p, hsa-miR-190a-5p, hsa-miR-190b-5p, hsa-miR-191-5p, hsa-miR-1910-3p, hsa-miR-1910-5p, hsa-miR-1911-3p, hsa-miR-1911-5p, hsa-miR-1912-3p, hsa-miR-1913, hsa-miR-1914-3p, hsa-miR-1914-5p, hsa-miR-1915-3p, hsa-miR-1915-5p, hsa-miR-192-3p, hsa-miR-192-5p, hsa-miR-193a-3p, hsa-miR-193a-5p, hsa-miR-193b-3p, hsa-miR-193b-5p, hsa-miR-194-3p, hsa-miR-194-5p, hsa-miR-195-3p, hsa-miR-195-5p, hsa-miR-196a-3p,
hsa-miR-196a-5p, hsa-miR-196b-5p, hsa-miR-197-3p, hsa-miR-197-5p, hsa-miR-1972, hsa-miR-1976, hsa-miR-198, hsa-miR-199a-3p, hsa-miR-199a-5p, hsa-miR-199b-3p, hsa-miR-199b-5p, hsa-miR-19a-3p, hsa-miR-19a-5p, hsa-miR-19b-1-5p, hsa-miR-19b-2-5p, hsa-miR-19b-3p, hsa-miR-200a-3p, hsa-miR-200a-5p, hsa-miR-200b-3p, hsa-miR-200b-5p, hsa-miR-200c-3p, hsa-miR-200c-5p, hsa-miR-202-3p, hsa-miR-202-5p, hsa-miR-203a-3p,
hsa-miR-203a-5p, hsa-miR-203b-3p, hsa-miR-204-3p, hsa-miR-204-5p, hsa-miR-205-3p, hsa-miR-205-5p, hsa-miR-2053, hsa-miR-2054, hsa-miR-206, hsa-miR-208a-3p, hsa-miR-208a-5p, hsa-miR-208b-3p, hsa-miR-208b-5p, hsa-miR-20a-3p, hsa-miR-20a-5p, hsa-miR-20b-3p, hsa-miR-20b-5p, hsa-miR-21-3p, hsa-miR-21-5p, hsa-miR-210-3p, hsa-miR-211-3p, hsa-miR-211-5p, hsa-miR-2110, hsa-miR-2113, hsa-miR-2114-5p,
hsa-miR-2115-3p, hsa-miR-2115-5p, hsa-miR-2116-3p, hsa-miR-2116-5p, hsa-miR-2117, hsa-miR-212-3p, hsa-miR-212-5p, hsa-miR-214-3p, hsa-miR-214-5p, hsa-miR-215-3p, hsa-miR-215-5p, hsa-miR-216a-3p, hsa-miR-216a-5p, hsa-miR-216b-3p, hsa-miR-216b-5p, hsa-miR-217-5p, hsa-miR-218-1-3p, hsa-miR-218-5p, hsa-miR-219a-1-3p, hsa-miR-219a-2-3p, hsa-miR-219a-5p, hsa-miR-219b-3p, hsa-miR-22-3p, hsa-miR-22-5p, hsa-miR-221-3p,
hsa-miR-221-5p, hsa-miR-222-3p, hsa-miR-222-5p, hsa-miR-223-3p, hsa-miR-223-5p, hsa-miR-224-5p, hsa-miR-2276-3p, hsa-miR-2276-5p, hsa-miR-2277-3p, hsa-miR-2278, hsa-miR-2355-3p, hsa-miR-2355-5p, hsa-miR-2392, hsa-miR-23a-3p, hsa-miR-23a-5p, hsa-miR-23b-3p, hsa-miR-23c, hsa-miR-24-2-5p, hsa-miR-24-3p, hsa-miR-2467-3p, hsa-miR-2467-5p, hsa-miR-25-3p, hsa-miR-25-5p, hsa-miR-2681-5p, hsa-miR-2682-3p,
hsa-miR-2682-5p, hsa-miR-26a-1-3p, hsa-miR-26a-2-3p, hsa-miR-26a-5p, hsa-miR-26b-3p, hsa-miR-26b-5p, hsa-miR-27a-3p, hsa-miR-27a-5p, hsa-miR-27b-3p, hsa-miR-27b-5p, hsa-miR-28-3p, hsa-miR-28-5p, hsa-miR-2861, hsa-miR-296-3p, hsa-miR-296-5p, hsa-miR-297, hsa-miR-298, hsa-miR-299-5p, hsa-miR-29a-3p, hsa-miR-29a-5p, hsa-miR-29b-1-5p, hsa-miR-29b-2-5p, hsa-miR-29b-3p, hsa-miR-29c-3p, hsa-miR-300,
hsa-miR-301a-3p, hsa-miR-301a-5p, hsa-miR-301b-3p, hsa-miR-301b-5p, hsa-miR-302a-3p, hsa-miR-302a-5p, hsa-miR-302b-3p, hsa-miR-302b-5p, hsa-miR-302c-3p, hsa-miR-302c-5p, hsa-miR-302d-3p, hsa-miR-302d-5p, hsa-miR-302e, hsa-miR-302f, hsa-miR-3064-3p, hsa-miR-3065-3p, hsa-miR-3065-5p, hsa-miR-3074-5p, hsa-miR-30a-3p, hsa-miR-30a-5p, hsa-miR-30b-3p, hsa-miR-30b-5p, hsa-miR-30c-1-3p, hsa-miR-30c-2-3p, hsa-miR-30c-5p,
hsa-miR-30d-3p, hsa-miR-30d-5p, hsa-miR-30e-3p, hsa-miR-30e-5p, hsa-miR-31-3p, hsa-miR-31-5p, hsa-miR-3116, hsa-miR-3117-5p, hsa-miR-3118, hsa-miR-3120-3p, hsa-miR-3120-5p, hsa-miR-3121-3p, hsa-miR-3121-5p, hsa-miR-3122, hsa-miR-3123, hsa-miR-3124-3p, hsa-miR-3125, hsa-miR-3127-3p, hsa-miR-3127-5p, hsa-miR-3129-5p, hsa-miR-3130-3p, hsa-miR-3130-5p, hsa-miR-3132, hsa-miR-3133, hsa-miR-3134,
hsa-miR-3135b, hsa-miR-3136-5p, hsa-miR-3137, hsa-miR-3139, hsa-miR-3140-3p, hsa-miR-3140-5p, hsa-miR-3142, hsa-miR-3143, hsa-miR-3144-3p, hsa-miR-3144-5p, hsa-miR-3145-5p, hsa-miR-3148, hsa-miR-3149, hsa-miR-3150a-3p, hsa-miR-3150b-3p, hsa-miR-3151-5p, hsa-miR-3152-3p, hsa-miR-3152-5p, hsa-miR-3154, hsa-miR-3155a, hsa-miR-3155b, hsa-miR-3156-3p, hsa-miR-3157-3p, hsa-miR-3157-5p, hsa-miR-3158-5p,
hsa-miR-3159, hsa-miR-3160-3p, hsa-miR-3160-5p, hsa-miR-3161, hsa-miR-3162-3p, hsa-miR-3162-5p, hsa-miR-3163, hsa-miR-3164, hsa-miR-3165, hsa-miR-3166, hsa-miR-3167, hsa-miR-3170, hsa-miR-3173-3p, hsa-miR-3173-5p, hsa-miR-3174, hsa-miR-3175, hsa-miR-3176, hsa-miR-3178, hsa-miR-3179, hsa-miR-3180, hsa-miR-3180-3p, hsa-miR-3180-5p, hsa-miR-3183, hsa-miR-3184-5p, hsa-miR-3185,
hsa-miR-3186-3p, hsa-miR-3187-3p, hsa-miR-3187-5p, hsa-miR-3188, hsa-miR-3189-5p, hsa-miR-3190-3p, hsa-miR-3190-5p, hsa-miR-3191-3p, hsa-miR-3191-5p, hsa-miR-3192-5p, hsa-miR-3194-3p, hsa-miR-3195, hsa-miR-3196, hsa-miR-3198, hsa-miR-3199, hsa-miR-32-3p, hsa-miR-32-5p, hsa-miR-3201, hsa-miR-3202, hsa-miR-320a-3p, hsa-miR-320b, hsa-miR-320c, hsa-miR-320e, hsa-miR-323a-3p, hsa-miR-323b-3p,
hsa-miR-323b-5p, hsa-miR-324-3p, hsa-miR-324-5p, hsa-miR-326, hsa-miR-328-3p, hsa-miR-328-5p, hsa-miR-329-3p, hsa-miR-329-5p, hsa-miR-330-3p, hsa-miR-330-5p, hsa-miR-331-3p, hsa-miR-331-5p, hsa-miR-335-3p, hsa-miR-335-5p, hsa-miR-337-3p, hsa-miR-338-3p, hsa-miR-338-5p, hsa-miR-339-3p, hsa-miR-339-5p, hsa-miR-33a-3p, hsa-miR-33a-5p, hsa-miR-33b-3p, hsa-miR-33b-5p, hsa-miR-340-3p, hsa-miR-340-5p,
hsa-miR-342-3p, hsa-miR-342-5p, hsa-miR-345-3p, hsa-miR-345-5p, hsa-miR-346, hsa-miR-34a-3p, hsa-miR-34a-5p, hsa-miR-34b-3p, hsa-miR-34b-5p, hsa-miR-34c-5p, hsa-miR-3529-3p, hsa-miR-3529-5p, hsa-miR-3605-5p, hsa-miR-3606-3p, hsa-miR-3609, hsa-miR-361-3p, hsa-miR-361-5p, hsa-miR-3611, hsa-miR-3612, hsa-miR-3613-3p, hsa-miR-3614-3p, hsa-miR-3614-5p, hsa-miR-3615, hsa-miR-3616-3p, hsa-miR-3616-5p,
hsa-miR-3617-5p, hsa-miR-3619-3p, hsa-miR-3619-5p, hsa-miR-362-3p, hsa-miR-362-5p, hsa-miR-3620-3p, hsa-miR-3620-5p, hsa-miR-3622a-3p, hsa-miR-3622a-5p, hsa-miR-3622b-3p, hsa-miR-3622b-5p, hsa-miR-363-3p, hsa-miR-363-5p, hsa-miR-3646, hsa-miR-3650, hsa-miR-3652, hsa-miR-3654, hsa-miR-3658, hsa-miR-3659, hsa-miR-365a-3p, hsa-miR-365a-5p, hsa-miR-365b-3p, hsa-miR-365b-5p, hsa-miR-3662, hsa-miR-3663-3p,
hsa-miR-3663-5p, hsa-miR-3664-3p, hsa-miR-3664-5p, hsa-miR-3665, hsa-miR-3666, hsa-miR-3667-3p, hsa-miR-367-3p, hsa-miR-367-5p, hsa-miR-3670, hsa-miR-3671, hsa-miR-3672, hsa-miR-3674, hsa-miR-3675-3p, hsa-miR-3675-5p, hsa-miR-3678-3p, hsa-miR-3678-5p, hsa-miR-3679-3p, hsa-miR-3679-5p, hsa-miR-3680-3p, hsa-miR-3680-5p, hsa-miR-3681-3p, hsa-miR-3681-5p, hsa-miR-3682-5p, hsa-miR-3685, hsa-miR-3686,
hsa-miR-3688-3p, hsa-miR-3688-5p, hsa-miR-3689a-3p, hsa-miR-3689b-3p, hsa-miR-3689c, hsa-miR-3689d, hsa-miR-369-3p, hsa-miR-3690, hsa-miR-3691-3p, hsa-miR-3691-5p, hsa-miR-3692-3p, hsa-miR-370-3p, hsa-miR-370-5p, hsa-miR-3714, hsa-miR-371a-3p, hsa-miR-371a-5p, hsa-miR-371b-3p, hsa-miR-371b-5p, hsa-miR-372-3p, hsa-miR-372-5p, hsa-miR-373-3p, hsa-miR-373-5p, hsa-miR-374a-3p, hsa-miR-374a-5p, hsa-miR-374b-3p,
hsa-miR-374b-5p, hsa-miR-374c-5p, hsa-miR-375-3p, hsa-miR-376a-3p, hsa-miR-376b-3p, hsa-miR-376b-5p, hsa-miR-376c-3p, hsa-miR-376c-5p, hsa-miR-377-3p, hsa-miR-377-5p, hsa-miR-378a-3p, hsa-miR-378a-5p, hsa-miR-378b, hsa-miR-378c, hsa-miR-378d, hsa-miR-378e, hsa-miR-378f, hsa-miR-378g, hsa-miR-378h, hsa-miR-378i, hsa-miR-379-3p, hsa-miR-379-5p, hsa-miR-380-3p, hsa-miR-381-3p, hsa-miR-382-3p,
hsa-miR-382-5p, hsa-miR-383-3p, hsa-miR-384, hsa-miR-3911, hsa-miR-3912-5p, hsa-miR-3913-3p, hsa-miR-3913-5p, hsa-miR-3914, hsa-miR-3915, hsa-miR-3916, hsa-miR-3918, hsa-miR-3919, hsa-miR-3920, hsa-miR-3922-3p, hsa-miR-3922-5p, hsa-miR-3924, hsa-miR-3925-3p, hsa-miR-3925-5p, hsa-miR-3926, hsa-miR-3927-3p, hsa-miR-3927-5p, hsa-miR-3928-3p, hsa-miR-3928-5p, hsa-miR-3929, hsa-miR-3934-3p,
hsa-miR-3934-5p, hsa-miR-3936, hsa-miR-3940-3p, hsa-miR-3941, hsa-miR-3942-3p, hsa-miR-3943, hsa-miR-3944-5p, hsa-miR-3960, hsa-miR-3972, hsa-miR-3973, hsa-miR-3975, hsa-miR-3976, hsa-miR-3977, hsa-miR-3978, hsa-miR-409-3p, hsa-miR-409-5p, hsa-miR-410-3p, hsa-miR-410-5p, hsa-miR-411-3p, hsa-miR-411-5p, hsa-miR-412-3p, hsa-miR-421, hsa-miR-422a, hsa-miR-423-3p, hsa-miR-423-5p,
hsa-miR-424-5p, hsa-miR-425-3p, hsa-miR-425-5p, hsa-miR-4251, hsa-miR-4252, hsa-miR-4253, hsa-miR-4254, hsa-miR-4255, hsa-miR-4257, hsa-miR-4258, hsa-miR-4259, hsa-miR-4260, hsa-miR-4261, hsa-miR-4262, hsa-miR-4266, hsa-miR-4269, hsa-miR-4270, hsa-miR-4271, hsa-miR-4272, hsa-miR-4273, hsa-miR-4276, hsa-miR-4277, hsa-miR-4278, hsa-miR-4279, hsa-miR-4280,
hsa-miR-4282, hsa-miR-4283, hsa-miR-4284, hsa-miR-4286, hsa-miR-4287, hsa-miR-4288, hsa-miR-4289, hsa-miR-429, hsa-miR-4290, hsa-miR-4292, hsa-miR-4293, hsa-miR-4294, hsa-miR-4295, hsa-miR-4297, hsa-miR-4298, hsa-miR-4299, hsa-miR-4300, hsa-miR-4301, hsa-miR-4302, hsa-miR-4304, hsa-miR-4305, hsa-miR-4306, hsa-miR-4307, hsa-miR-4308, hsa-miR-4309,
hsa-miR-431-5p, hsa-miR-4310, hsa-miR-4311, hsa-miR-4312, hsa-miR-4313, hsa-miR-4314, hsa-miR-4315, hsa-miR-4316, hsa-miR-4317, hsa-miR-4318, hsa-miR-4319, hsa-miR-432-3p, hsa-miR-4320, hsa-miR-4324, hsa-miR-4325, hsa-miR-4327, hsa-miR-4328, hsa-miR-433-3p, hsa-miR-433-5p, hsa-miR-4330, hsa-miR-4418, hsa-miR-4420, hsa-miR-4422, hsa-miR-4423-5p, hsa-miR-4424,
hsa-miR-4425, hsa-miR-4426, hsa-miR-4428, hsa-miR-4430, hsa-miR-4432, hsa-miR-4433a-3p, hsa-miR-4433a-5p, hsa-miR-4433b-3p, hsa-miR-4433b-5p, hsa-miR-4434, hsa-miR-4435, hsa-miR-4436a, hsa-miR-4436b-3p, hsa-miR-4436b-5p, hsa-miR-4438, hsa-miR-4439, hsa-miR-4441, hsa-miR-4442, hsa-miR-4445-3p, hsa-miR-4445-5p, hsa-miR-4446-3p, hsa-miR-4446-5p, hsa-miR-4447, hsa-miR-4450, hsa-miR-4451,
hsa-miR-4452, hsa-miR-4453, hsa-miR-4454, hsa-miR-4455, hsa-miR-4456, hsa-miR-4457, hsa-miR-4458, hsa-miR-4462, hsa-miR-4465, hsa-miR-4467, hsa-miR-4468, hsa-miR-4469, hsa-miR-4470, hsa-miR-4471, hsa-miR-4472, hsa-miR-4473, hsa-miR-4474-5p, hsa-miR-4476, hsa-miR-4477a, hsa-miR-4478, hsa-miR-448, hsa-miR-4480, hsa-miR-4481, hsa-miR-4482-3p, hsa-miR-4482-5p,
hsa-miR-4483, hsa-miR-4485-5p, hsa-miR-4486, hsa-miR-4488, hsa-miR-4489, hsa-miR-4490, hsa-miR-4491, hsa-miR-4492, hsa-miR-4493, hsa-miR-4495, hsa-miR-4496, hsa-miR-4498, hsa-miR-4499, hsa-miR-449a, hsa-miR-449b-3p, hsa-miR-449b-5p, hsa-miR-449c-5p, hsa-miR-4500, hsa-miR-4505, hsa-miR-4508, hsa-miR-4509, hsa-miR-450a-1-3p, hsa-miR-450a-2-3p, hsa-miR-450b-3p, hsa-miR-450b-5p,
hsa-miR-4510, hsa-miR-4511, hsa-miR-4512, hsa-miR-4513, hsa-miR-4514, hsa-miR-4516, hsa-miR-4517, hsa-miR-4518, hsa-miR-4519, hsa-miR-451a, hsa-miR-451b, hsa-miR-452-5p, hsa-miR-4520-2-3p, hsa-miR-4520-3p, hsa-miR-4522, hsa-miR-4524a-3p, hsa-miR-4524a-5p, hsa-miR-4524b-3p, hsa-miR-4524b-5p, hsa-miR-4525, hsa-miR-4527, hsa-miR-4529-5p, hsa-miR-4530, hsa-miR-4531, hsa-miR-4533,
hsa-miR-4534, hsa-miR-4537, hsa-miR-4538, hsa-miR-4539, hsa-miR-454-3p, hsa-miR-454-5p, hsa-miR-455-3p, hsa-miR-455-5p, hsa-miR-4632-3p, hsa-miR-4632-5p, hsa-miR-4633-5p, hsa-miR-4634, hsa-miR-4635, hsa-miR-4636, hsa-miR-4638-3p, hsa-miR-4638-5p, hsa-miR-4639-3p, hsa-miR-4639-5p, hsa-miR-4640-3p, hsa-miR-4640-5p, hsa-miR-4641, hsa-miR-4643, hsa-miR-4644, hsa-miR-4645-3p, hsa-miR-4645-5p,
hsa-miR-4646-3p, hsa-miR-4646-5p, hsa-miR-4647, hsa-miR-4648, hsa-miR-4649-3p, hsa-miR-4649-5p, hsa-miR-4650-3p, hsa-miR-4650-5p, hsa-miR-4651, hsa-miR-4652-3p, hsa-miR-4652-5p, hsa-miR-4656, hsa-miR-4657, hsa-miR-4659a-3p, hsa-miR-4659a-5p, hsa-miR-4659b-3p, hsa-miR-4659b-5p, hsa-miR-466, hsa-miR-4662a-3p, hsa-miR-4662a-5p, hsa-miR-4662b, hsa-miR-4664-5p, hsa-miR-4665-3p, hsa-miR-4665-5p, hsa-miR-4666a-3p,
hsa-miR-4666b, hsa-miR-4667-3p, hsa-miR-4668-3p, hsa-miR-4668-5p, hsa-miR-4670-3p, hsa-miR-4670-5p, hsa-miR-4671-3p, hsa-miR-4671-5p, hsa-miR-4672, hsa-miR-4673, hsa-miR-4675, hsa-miR-4676-3p, hsa-miR-4676-5p, hsa-miR-4677-3p, hsa-miR-4677-5p, hsa-miR-4678, hsa-miR-4679, hsa-miR-4680-3p, hsa-miR-4680-5p, hsa-miR-4681, hsa-miR-4682, hsa-miR-4683, hsa-miR-4684-3p, hsa-miR-4684-5p, hsa-miR-4685-3p,
hsa-miR-4685-5p, hsa-miR-4686, hsa-miR-4687-3p, hsa-miR-4688, hsa-miR-4689, hsa-miR-4690-3p, hsa-miR-4691-3p, hsa-miR-4691-5p, hsa-miR-4692, hsa-miR-4693-3p, hsa-miR-4693-5p, hsa-miR-4694-3p, hsa-miR-4694-5p, hsa-miR-4695-3p, hsa-miR-4695-5p, hsa-miR-4696, hsa-miR-4697-3p, hsa-miR-4697-5p, hsa-miR-4698, hsa-miR-4699-3p, hsa-miR-4700-3p, hsa-miR-4701-3p, hsa-miR-4701-5p, hsa-miR-4703-3p, hsa-miR-4704-3p,
hsa-miR-4704-5p, hsa-miR-4705, hsa-miR-4707-3p, hsa-miR-4707-5p, hsa-miR-4708-3p, hsa-miR-4708-5p, hsa-miR-4709-3p, hsa-miR-4709-5p, hsa-miR-4710, hsa-miR-4711-3p, hsa-miR-4711-5p, hsa-miR-4712-3p, hsa-miR-4713-3p, hsa-miR-4713-5p, hsa-miR-4714-3p, hsa-miR-4715-3p, hsa-miR-4716-3p, hsa-miR-4716-5p, hsa-miR-4717-3p, hsa-miR-4717-5p, hsa-miR-4719, hsa-miR-4720-3p, hsa-miR-4721, hsa-miR-4722-3p, hsa-miR-4722-5p
